Organism: Homo sapiens
Source: Enrichr library PFOCR Pathways 2023
Set type: genes read from a pathway figure of a published paper
Resource: https://pfocr.wikipathways.org/

Genes (12):
- RAC1 (Rac family small GTPase 1)
- LGR5 (leucine rich repeat containing G protein-coupled receptor 5)
- LRP5 (LDL receptor related protein 5)
- CDC42 (cell division cycle 42)
- CDH1 (cadherin 1)
- APC (APC regulator of Wnt signaling pathway)
- LRP6 (LDL receptor related protein 6)
- ZNRF3 (zinc and ring finger 3)
- LGR4 (leucine rich repeat containing G protein-coupled receptor 4)
- PLP2 (proteolipid protein 2)
- RYK (receptor like tyrosine kinase)
- RNF43 (ring finger protein 43)

Gene list: PMC7367500 F1
Study: PMC7367500
